# 2-oxoglutarate-dependent tRNA 5-methylcytidine formyltransferase activity

Organism: Sus scrofa
Source: Gene Ontology annotations
Aspect: molecular function
Evidence codes: IEA electronic annotation

Catalysis of the reaction: 5-methylcytidine(34) in mitochondrial tRNA(Met) + 2 2-oxoglutarate + 2 O2 = 5-formylcytidine(34) in mitochondrial tRNA(Met) + 2 succinate + 2 CO2 + H2O.

Genes annotated directly (1):
- ALKBH1 (alkB homolog 1, histone H2A dioxygenase): enables, IEA

Identifier: GO:0160290
Parent terms: is a 2-oxoglutarate-dependent dioxygenase activity; is a catalytic activity, acting on a tRNA
